Organism: Homo sapiens
Source: DSigDB
Evidence: approved drug, PubChem bioassay activity

Targets (2):
- PTGS1 (prostaglandin-endoperoxide synthase 1)
- PTGS2 (prostaglandin-endoperoxide synthase 2)

Compound: Sodium 4-aminosalicylate dihydrate
